Organism: Homo sapiens
Source: HGNC gene groups

Members (14):
- TTLL6
- TTLL10
- TTLL1 (TTL family tubulin polyglutamylase complex subunit L1)
- TTLL5
- TTL
- TTLL13
- TTLL8
- TTLL9
- TTLL7
- TTLL4
- TTLL12
- TTLL3
- TTLL2
- TTLL11

Gene group: Tubulin tyrosine ligase family (TTL)
Identifier: HGNC group 779
